Organism: Bos taurus
Source: Gene Ontology annotations
Aspect: biological process
Evidence codes: IEA electronic annotation

Genes annotated directly (1):
- CLEC7A (C-type lectin domain containing 7A): involved in, IEA

Further genes annotated to more specific terms (57):
- EPHB2 (EPH receptor B2)
- LOC112442047
- CNTN4 (contactin 4)
- LOC112445787 (disintegrin and metalloproteinase domain-containing protein 1a-like)
- COLEC12 (collectin subfamily member 12)
- LOC100847151
- FREY1 (Frey regulator of sperm-oocyte fusion 1)
- SPA17 (sperm autoantigenic protein 17)
- NPTN (neuroplastin)
- YWHAZ (tyrosine 3-monooxygenase/tryptophan 5-monooxygenase activation protein zeta)
- RTN4 (reticulon 4)
- LOC101910148 (disintegrin and metalloproteinase domain-containing protein 1a)
- CRTAC1 (cartilage acidic protein 1)
- CNTN6 (contactin 6)
- MEGF8 (multiple EGF like domains 8)
- UBAP2L (ubiquitin associated protein 2 like)
- ADAM3A
- ROBO2 (roundabout guidance receptor 2)
- FETUB (fetuin B)
- EPHA4 (EPH receptor A4)
- ZP3 (zona pellucida glycoprotein 3)
- PRSS55 (serine protease 55)
- PALLD (palladin, cytoskeletal associated protein)
- PLXND1 (plexin D1)
- CD6 (CD6 molecule)
- SPESP1 (sperm equatorial segment protein 1)
- IGSF9 (immunoglobulin superfamily member 9)
- ZP2 (zona pellucida glycoprotein 2)
- ADAM18 (ADAM metallopeptidase domain 18)
- A0AAA9ST46
- ROBO3 (roundabout guidance receptor 3)
- IZUMO1 (izumo sperm-oocyte fusion 1)
- PRF1 (perforin 1)
- NEXN (nexilin F-actin binding protein)
- ROBO1 (roundabout guidance receptor 1)
- CDK5R1 (cyclin dependent kinase 5 regulatory subunit 1)
- FER1L5 (fer-1 like family member 5)
- CD81 (CD81 molecule)
- MYOT (myotilin)
- ZPBP2 (zona pellucida binding protein 2)
- SCARB1 (scavenger receptor class B member 1)
- GAP43 (growth associated protein 43)
- ADGRB1 (adhesion G protein-coupled receptor B1)
- DCST1 (DC-STAMP domain containing 1)
- ZP4 (zona pellucida glycoprotein 4)
- SPACA4 (sperm acrosome associated 4)
- VDAC2 (voltage dependent anion channel 2)
- PRSS37 (serine protease 37)
- NCAM1
- DSCAM
- CD9 (CD9 molecule)
- TMEM81 (transmembrane protein 81)
- ARHGAP35 (Rho GTPase activating protein 35)
- MSN (moesin)
- ADAM2 (ADAM metallopeptidase domain 2)
- LOC112442048
- ST6GALNAC6 (ST6 N-acetylgalactosaminide alpha-2,6-sialyltransferase 6)

GO term: cell recognition
The process in which a cell in an organism interprets its surroundings.
Identifier: GO:0008037
Synonyms: recognition of surroundings by cell
Parent terms: is a cellular process
Child terms with annotated genes: phagocytosis, recognition (4); neuron recognition (22); cell-cell recognition (32)
